microRNA set: decidualization (GO:0046697)
Species: Rattus norvegicus
Database: miEAA, GO Annotations indirect mature

microRNAs (17):
- rno-let-7a-5p
- rno-miR-7a-5p
- rno-miR-290
- rno-let-7i-5p
- rno-miR-7b
- rno-miR-382-5p
- rno-let-7d-3p
- rno-miR-185-5p
- rno-let-7b-5p
- rno-miR-129-5p
- rno-miR-223-3p
- rno-miR-1-3p
- rno-miR-138-5p
- rno-miR-92a-3p
- rno-miR-320-3p
- rno-let-7c-5p
- rno-miR-378a-5p
